Structure: F cell
Species: Caenorhabditis elegans
Database: WormBase anatomy annotations
Description: Rectal cell, blast cell in male
Identifier: WBbt:0004799
Parent terms: is a blast cell; is a rectal epithelial cell; part of rectal epithelium

Genes expressed here (20):
- pezo-1 (Piezo-type mechanosensitive ion channel component 1): WBPaper00062438
- lin-29 (C2H2-type domain-containing protein;Zinc finger transcription factor lin-29): WBPaper00002521
- pnc-1 (nicotinamidase): WBPaper00045161
- hst-3.1 (Sulfotransferase domain-containing protein): WBPaper00041895 | enriched, WBPaper00061340
- daf-6 (SSD domain-containing protein): WBPaper00025237 | enriched, WBPaper00061340
- sem-4 (Spalt-like protein sem-4): WBPaper00004300; WBPaper00031556
- dpy-23 (AP-2 complex subunit mu): WBPaper00031356
- egl-5 (Homeobox protein egl-5): WBPaper00001767; WBPaper00003426 | enriched, WBPaper00061340
- lin-17 (Frizzled-4): WBPaper00027345
- sox-2 (HMG box domain-containing protein;Transcription factor sox-2): WBPaper00047042 | enriched, WBPaper00061340
- ceh-6 (Homeobox protein ceh-6): WBPaper00004617 | enriched, WBPaper00061340
- lin-3 (EGF-like domain-containing protein;Protein lin-3): WBPaper00006370 | enriched, WBPaper00061340
- mpk-1 (Mitogen-activated protein kinase mpk-1): WBPaper00032921 | enriched, WBPaper00061340
- mom-2 (Protein mom-2): WBPaper00045644 | enriched, WBPaper00061340
- bus-1 (Acyltransferase): WBPaper00032379
- egl-20 (Protein Wnt): WBPaper00003818; WBPaper00031356; WBPaper00038522; 1 more | enriched, WBPaper00061340
- cdh-3 (Cadherin-3): WBPaper00002636; WBPaper00003719 | enriched, WBPaper00061340
- mab-9 (T-box protein 12): WBPaper00003958 | enriched, WBPaper00061340
- lin-48 (Transcription factor ovo-like homolog lin-48): WBPaper00004826 | enriched, WBPaper00061340
- peb-1 (FLYWCH-type zinc finger-containing protein peb-1): WBPaper00024643 | enriched, WBPaper00061340

Genes expressed here: enriched, WBPaper00061340 (789):
M106.3, cutl-3, Y38E10A.3, mtp-18, pes-5, D2030.12, cysl-1, F21A3.3, lec-2, C07E3.10, nlp-67, W08A12.3, cyp-13A11, F59D12.2, T14B4.5, aldo-1, cutl-11, Y57A10C.9, lgc-21, F53F4.4, pycr-4, col-168, R12E2.14, R02E12.5, ptr-11,
C06E7.4, F36H9.7, C01H6.4, met-2, F16F9.4, atn-1, gly-3, F02C12.3, cal-5, ZK899.1, tag-322, magu-2, F56D3.1, clc-2, egl-17, Y46H3A.4, mfsd-8.1, F25H9.2, klf-3, F46C3.6, F43G6.4, ptc-3, ZK154.5, T09B9.5, col-131,
T04D3.1, Y116A8B.1, mig-22, lin-26, fbxb-56, vps-36, cfim-2, dbd-6, lev-10, meic-1, F59F5.7, F21A9.1, epic-1, scav-2, R03H10.2, fcmt-1, ctdh-1, cyd-1, ndx-3, acly-2, W02H3.3, F57F5.3, F01G10.9, fbxb-115, slc-17.1,
F47E1.4, C34C12.6, col-150, prmt-7, ZK816.1, lips-7, C09E9.1, nepr-1, K08E4.3, exc-12, gpx-5, cah-1, F14F9.8, T16G12.4, dep-1, acbp-3, srt-13, ddl-2, ZC412.10, paqr-3, dbd-15, nmgp-1, fbxb-3, M03F4.6, lin-24,
mon-2, aars-2, Y113G7B.11, F32A7.8, sru-45, osm-7, fbxa-43, F53F1.4, DC2.5, inx-12, T20G5.8, mlt-8, col-89, sqv-5, gly-6, F36H5.13, W03F9.11, cutl-10, srb-15, F41C3.7, C49H3.16, tag-275, F33G12.3, T01D1.4, lips-3,
F18E9.1, ZK380.5, T19C3.2, let-805, grl-17, C24H11.5, ZC250.2, F35C11.5, nlp-24, lpr-1, C18D4.6, T04F8.9, F13B9.2, clec-74, cyk-1, wdr-62, nlp-12, cyp-35A2, gly-20, F41D9.2, cog-1, grl-10, W09G3.1, inx-5, sec-23,
F22F4.9, B0034.1, F43D2.6, cyp-23A1, M01F1.9, glb-5, T16G1.9, che-14, kin-2, T23F2.5, F08D12.2, W09D6.4, ZK632.2, Y57G11C.36, C30H6.5, F53E4.1, Y57A10A.8, Y41D4A.6, nas-13, flp-11, Y14H12B.1, lin-44, nlp-70, R13H4.2, C08E8.4,
mlt-7, T03F1.11, C25H3.17, max-1, C29F7.2, sdz-24, Y64G10A.7, aqp-2, gdh-1, ZK512.4, T05A7.1, dis-3, ttr-20, mppe-1, cfh-1, F48C1.6, pdi-2, W04A4.2, clec-86, F18E9.4, C37E2.2, sym-2, dap-1, Y41D4A.7, T05A12.3,
F41C3.11, mnr-1, K09H11.4, F36D4.6, C44C10.9, M176.5, nlp-48, F59E11.7, nurf-1, W09D6.5, K05B2.4, col-166, unc-79, C30F12.3, Y47D3B.3, cuti-1, F32D1.3, F54F12.2, T04G9.4, F46G11.6, fbn-1, gpx-6, ZK180.6, col-72, C14B4.2,
K03H9.3, frm-5.1, sax-1, ZK909.3, dbd-8, fbxo-11.2, adm-4, caap-1, Y37A1B.7, egl-38, T10E9.8, sqt-2, nhr-23, T09B9.1, C43H6.4, smp-1, rga-2, F33A8.7, end-3, K02G10.5, C16D9.6, dlc-3, C26C6.4, Y17D7C.6, F34H10.3,
R12E2.7, C51E3.10, Y73F8A.36, col-10, R107.5, npp-23, vha-5, F36H12.17, bckd-1A, grl-1, F35H10.10, ZK1067.3, M163.7, F38A5.2, mlt-11, Y50E8A.5, F32D8.7, Y22D7AL.6, T08B1.4, C33H5.13, C04E7.3, B0034.4, T28C6.11, F14F9.5, lpr-4,
F23F1.4, Y97E10AR.6, ifa-4, R05G6.1, nhr-35, F47E1.2, Y54E2A.4, idpp-12, blmp-1, ippk-1, R119.5, C31H5.5, mboa-3, col-172, cpt-6, ins-34, F32A11.1, cyk-3, ufm-1, col-19, Y52B11A.12, hsp-16.48, clec-266, coq-4, C34F6.10,
lon-8, col-125, grl-16, nspb-11, Y38H6A.5, mam-5, T01C8.2, K09F6.13, lab-2, wht-1, hrpu-1, rsf-1, C44B7.11, taf-7.1, K09E3.7, Y38H6C.16, lact-5, B0222.15, cdh-9, psa-3, W06A11.1, abu-13, col-34, fbxa-51, T02B11.6,
sds-22, H10D18.1, aph-1, fmo-4, marc-4, F44B9.8, grl-11, B0511.11, cutl-18, F21D9.11, C10B5.3, aip-1, nspa-4, oac-46, T01G1.4, cul-3, znf-474, mcm-4, gmap-3, dhs-27, W01A8.2, R07E5.4, dut-1, K02B7.3, cth-2,
C30F8.3, svop-1, xpf-1, Y65B4BL.6, C17H11.2, pqn-67, ceh-27, Y71A12B.15, amdh-1, txdc-12.1, acl-11, K01A12.4, mam-2, prdx-2, F41C3.8, F30F8.9, atf-8, mans-2, hlh-13, npr-10, H13N06.2, upp-1, T22C8.4, F43C11.11, plr-1,
K07C5.2, R02E4.3, T06E4.5, ins-11, C04G2.10, cnnm-3, vps-8, ZC513.2, idh-1, R09H10.6, sng-1, C09G9.1, nssp-57, D1044.6, lon-1, F37F2.2, mup-4, Y18H1A.2, C01G10.9, M7.12, T26E4.9, T19D12.6, pgal-1, abts-4, timm-23,
cfim-1, F44F1.4, dlg-1, C01C10.2, F41E6.12, tfbm-1, txbp-3, vps-50, R05D3.9, brp-1, fis-2, akir-1, mtm-6, Y73B3A.13, T25B9.3, rnp-8, T17H7.7, F15D3.9, col-111, Y43F8B.2, Y40B10A.9, pmpl-1, hog-1, ceh-89, herc-1,
gipc-2, H41C03.1, tpra-1, B0244.16, F38B6.6, pqn-83, soc-1, igcm-3, acs-3, cutl-28, cmtr-1, abch-1, C56C10.9, hhat-2, lin-12, F39C12.1, F49H12.3, bus-24, nhr-25, lgc-31, agl-1, best-7, F53B3.6, T02H6.5, F55D12.2,
grl-14, nrfl-1, ire-1, vab-1, vha-19, F58E6.11, Y55F3AM.13, bar-1, C27D6.1, elf-1, F36A2.10, F55E10.4, C01F6.14, smg-9, Y79H2A.2, C24F3.2, C26B9.3, F14F7.5, hpo-9, scly-1, wrm-1, frm-4, C45G9.6, gpa-15, cpn-4,
C54D10.10, gadr-5, mig-2, F17H10.2, cut-2, E01G4.6, ntl-2.2, grl-21, eakr-1, nssp-51, atg-5, exc-1, miz-1, Y53F4B.27, F20G2.3, Y51A2D.21, jtr-1, T24A6.1, T22B2.2, F28C1.1, clec-197, mua-6, C17G1.5, pqn-51, nas-30,
T19A5.3, ptr-23, unc-47, hhat-1, perm-4, C14C11.2, grl-5, sipa-1, mab-7, cdh-5, ins-30, B0001.4, M151.7, dyf-4, eif-3.D, K08B4.7, cpn-1, C10A4.4, oatr-1, fbxb-77, cyp-13A3, F40G9.15, mam-1, col-12, osta-2,
ula-1, col-146, Y62E10A.19, Y38H6C.20, col-145, athp-1, mam-4, Y49A3A.3, pal-1, C50F2.2, Y48E1C.2, ptr-6, R03G5.6, perm-5, fbxb-101, C18D11.1, dmd-7, ptr-20, mec-8, cyp-13A2, ttr-3, cgef-1, inx-13, F44E2.4, lpr-5,
F38A6.4, Y71G12B.25, mlt-9, hlh-16, nsy-4, skpo-2, C54E4.12, T28D9.4, H10E21.4, ZC262.7, gos-28, efn-4, unc-10, tsp-10, ZK930.2, K02G10.15, F07C6.4, F28F9.2, T10F2.2, hsp-16.41, serr-1, cyy-1, skpo-3, Y73C8B.2, T03F6.4,
F36A2.9, cyp-42A1, C56G2.4, ptr-10, K10C8.4, C52G5.2, str-138, T10B5.10, F32B5.1, nssp-89, lgc-27, Y32G9B.1, Y57G11A.4, wip-1, D2092.8, sulp-2, slrp-1, clec-261, grl-20, ZK512.1, F26F2.7, sdn-1, F28H7.8, zipt-1, T06A4.3,
irld-13, pas-4, pas-3, col-143, hum-5, abcx-1, F29G6.1, fkb-7, lbp-9, fasn-1, F46C5.6, rpc-25, col-130, spia-1, uroc-1, F19B6.1, col-177, C01G6.2, W03C9.6, pbs-7, fln-2, cutl-16, ama-1, F07G6.8, R186.8,
F40G9.6, acs-12, B0403.5, polh-1, F37B12.1, gtl-2, F10E9.11, hpo-36, ptl-1, prp-9, enu-3.2, T04C12.8, Y38F1A.8, ZK675.4, nhr-71, sir-2.4, C13B4.1, vab-23, metl-9, K03B4.1, T08B2.4, F55B11.4, fli-1, M04F3.2, B0454.6,
spp-13, gon-2, aprt-1, gst-16, mig-14, casy-1, gmap-2, nhr-91, Y46G5A.34, B0228.1, ZK402.3, F13D11.4, F21D5.9, ZC84.7, W09G3.8, F40G9.14, T23B3.2, ZK546.5, age-1, spig-16, T04C12.11, abhd-3.1, H12D21.10, Y57G11C.31, acs-20,
Y54G2A.12, fbxa-6, Y32B12B.4, C09F5.1, klp-12, Y53C12A.3, eva-1, F49E2.2, H03G16.5, B0222.10, unc-6, C50D2.2, F22H10.3, let-4, col-118, unc-23, dbd-7, tpst-1, T28D9.1, ida-1, ell-1, sqr-1, acdh-6, elo-9, K09C8.2,
C02F5.14, bus-5, faah-1, grl-7, C49F5.8, ptrg-1, K09H9.8, F54D12.9, C29F7.3, M60.6, qua-1, F13H10.8, nfya-2, vet-6, T19B10.5, agmo-1, Y65B4BL.1, cal-4, ZK180.5, nlp-3, F27D4.7, moe-3, fkb-3, ltd-1, sir-2.2,
set-15, Y65A5A.1, F52H2.5, T16G1.2, F49C5.10, mes-1, gop-1, Y41E3.7, ifbp-1, C16C4.17, cutl-9, F11D5.1, kcc-2, ZK154.6, F53B3.5, scrm-1, K11C4.2, ncx-3, C34B2.11, ttr-34, K04G2.9, chl-1, M110.8, H01M10.2, F44E5.5,
crp-1, ads-1, irx-1, unc-84, noah-2, W09G12.10, T23E1.1, osm-8, F23F1.2, mlh-1, T25D3.3, gtnt-49, M88.4, clc-5, cut-4, T12C9.7, aptf-1, mboa-1, spi-1, Y44A6C.2, C29E4.15, K01A2.5, lsm-1, F46E10.2, B0310.6,
dbd-13, F35G2.1, D2023.4, T01D3.3, ncr-1, col-155, snrp-27, C09G1.4, ZK686.5, bed-3, Y39E4B.5, cdc-25.1, wrt-10, ceeh-2
